Set: Transport of RCbl within the body
Species: Homo sapiens
Database: Harmonizome dataset Reactome Pathways 2024
Link: https://reactome.org/PathwayBrowser/#/R-HSA-9758890
Set type: pathway
Association: protein-pathway associations from curated pathways
Measurement: association by literature curation

Genes (8):
ABCC1 ABCD4 CD320 LDLRAP1 LMBRD1 LRP2 TCN1 TCN2
